Organism: Homo sapiens
Source: ChEA3 tissue library, fibroblast
Content: genes co-expressed with the factor in samples of this tissue

Co-expressed genes (300):
RP11-350E12.5 GAD2 RBBP8P1 KRTAP4-16 UCN3 OR7E148P KLF15 GDF7 IFNL3P1 RP11-329N22.2 RP11-638L3.4 ERLIN2 NTNG2 STAR AC092638.2 AFF2 AICDA KLRK1 HS3ST4 LMOD2 RP5-928E24.4 MAFA ANKRD34A ADAMTS18 RP1-296G17.3
CRB1 EMCN TSPAN32 AC004019.10 DGAT2 PROCA1 GAN TBR1 ADPRHL1 RIPPLY3 PSD4 SACK1H SHISA9 TGM6 ARK2C NLRP4 PRAMEF33 AC060834.2 AC008694.3 SPATA31D1 NOVA1 TNRC18P3 RND1 ABC7-42418200C9.1 SLITRK2
ACTR3BP6 RP11-1223D19.5 MIR9-1HG PLEKHG7 FAM110D DUSP8P2 PROP1 GPR45 IL13 ENPP7 RP5-837O21.2 GSTA10P RP1-142F18.2 RP11-290L1.6 OR52E3P LLNLF-136C3.1 MTND4P20 REXO1L8P OR4G11P RP11-159K7.1 SLC25A6P1 AC019178.3 GAPDHP52 VN1R87P R3HDM2P2
ADCYAP1R1 RS1 LHFPL3 RP11-191L9.5 THAP12P6 CLEC6A KLK12 SLC22A7 ZNF688 DUX4L9 RFX6 PHACTR3 TMEM252 POU4F2 FGFBP2 DLX3 MOBP TRAF6P1 FOXB1 CSPG5 RASA4B RP11-417L14.1 PCBD2 C1orf87 CCDC179
ATP8A2 RP11-252A24.2 CD180 RP11-333A23.2 CCDC170 MAS1 MED15P6 SLC6A10P DPPA5 U40455.1 MEIOSIN FAM197Y8 PPIAL4G WDR87 CTD-2062F14.2 ADRB1 OR7E37P SLC12A5 HAO2 FIGNL2 TRMT9B CCDC78 GIMAP4 TMPRSS11B TCEANC
PCYT1B SLC16A11 NF1P7 PPP1R9A DLX5 APOA2 ASGR1 PNCK SENP2 DUX4 ZNF705D IRF4 KB-1980E6.2 LMX1A AC008686.1 DUSP8P1 UCP3 CLEC12B SKIDA1 AC140725.8 FCGR3B MSX1 FAM180B OR8B5P POM121L9P
NR1H4 RP11-69H7.2 ERBB4 ICA1 AFMID TUBAL3 PGLYRP2 BOD1L2 HDC HNF1B AF165138.7 DMRTB1 TMEM41A SNX18P12 AKR1C8 NPFFR1 JAKMIP2 AC083899.1 GOLGA2P6 AC004386.4 AC115115.4 SLC29A4P1 DUTP4 RP11-558F24.2 OR4K5
IRGC IGKV3OR22-2 AC110754.3 RP11-51E20.1 CENPUP2 CBX1P5 CST8 NRG2 RP5-964H19.2 LDLRAD4 MEP1AP4 VSIG8 TECTB RPL23AP22 GABRA1 LILRA5 KLF8P1 GABRA3 RP11-527L4.9 KYNUP3 RPL6P21 SLC25A5P9 PROSER3 ITGAX EPO
ABHD17AP6 RP11-885B4.2 PGAM1P11 SCLY SBK3 ICOS SFTPC PAX2 FUT2 MPO CYP1D1P SUCLG2P4 RP1 LCE1B RP11-959F10.5 CHRD IQCN RTEL1P1 SLC16A10 CHRNA4 DNAJB5P1 ETV3 SH2D7 NDRG2 HS3ST3B1
RP11-333E13.4 GSTO2 PRR9 VWA5B2 AC006987.6 SPRR2E PAX6 AC074141.3 KCNJ16 AGBL2 AC026369.1 ADAM20P1 DOK2 FAM197Y9 ZNF285 RP11-15K19.2 PPIE DAPK2 RP1-131F15.2 PAH UBE3D UPP2 CICP27 RPL23AP35 RAB26
TLCD2 AP1S3 TMCO5B SYT12 PCDH8P1 GRIA4 GPT RP11-766F14.2 ENTPD8 ATP13A4 MDGA2 XIRP2 KDM3B CES3 ALG14 EXOC3L4 RP11-5A19.5 PRODH2 BCL10 RPL37AP1 CCL16 DCAKD PAK5 HMCN2 SRARP
AC002429.5 RPL29P2 PEAK3 BSN CACNG3 HS3ST2 PXYLP1 GFRA3 RPS6P21 ONECUT2 IL10RA TESPA1 PKHD1L1 NOVA2 AQR SACK1B SHISA6 NOXRED1 RIMS3 FZD10 NUTM2G CDK4P1 TEX2 ARHGAP30 GARIN1B

Transcription factor: FOXI2 (forkhead box I2)
